Gene list: hsa-miR-4675
Species: Homo sapiens
Database: Enrichr library miRTarBase 2017
Set type: experimentally supported targets of a microRNA
Resource: http://mirtarbase.mbc.nctu.edu.tw/

Genes (74):
- ABCC5 (ATP binding cassette subfamily C member 5)
- ABCG8 (ATP binding cassette subfamily G member 8)
- ADGRL1 (adhesion G protein-coupled receptor L1)
- ADM2 (adrenomedullin 2)
- AKT1S1 (AKT1 substrate 1)
- ANXA11 (annexin A11)
- AOC1 (amine oxidase copper containing 1)
- ARHGEF18 (Rho/Rac guanine nucleotide exchange factor 18)
- ASGR2 (asialoglycoprotein receptor 2)
- BARHL1 (BarH like homeobox 1)
- BARX2 (BARX homeobox 2)
- BCL7B (BAF chromatin remodeling complex subunit BCL7B)
- CCNF (cyclin F)
- CELF1 (CUGBP Elav-like family member 1)
- CLDN4 (claudin 4)
- COL1A1 (collagen type I alpha 1 chain)
- COX6B1 (cytochrome c oxidase subunit 6B1)
- DBN1 (drebrin 1)
- DDX39B (DExD-box helicase 39B)
- DMRT2 (doublesex and mab-3 related transcription factor 2)
- EIF5AL1 (eukaryotic translation initiation factor 5A like 1)
- ELK1 (ETS transcription factor ELK1)
- FADS6 (fatty acid desaturase 6)
- FBRS (fibrosin)
- FBXW8 (F-box and WD repeat domain containing 8)
- FGF19 (fibroblast growth factor 19)
- FOXK1 (forkhead box K1)
- GDE1 (glycerophosphodiester phosphodiesterase 1)
- HLA-B (major histocompatibility complex, class I, B)
- HMGA1 (high mobility group AT-hook 1)
- INAFM1 (InaF motif containing 1)
- KBTBD12 (kelch repeat and BTB domain containing 12)
- KMT2A (lysine methyltransferase 2A)
- MAP1S (microtubule associated protein 1S)
- MAPK1 (mitogen-activated protein kinase 1)
- MBD3 (methyl-CpG binding domain protein 3)
- MED28 (mediator complex subunit 28)
- MLLT1 (MLLT1 super elongation complex subunit)
- ORC6 (origin recognition complex subunit 6)
- PALM2AKAP2 (PALM2 and AKAP2 fusion)
- PEX26 (peroxisomal biogenesis factor 26)
- PHF19 (PHD finger protein 19)
- PKM (pyruvate kinase M1/2)
- PLXND1 (plexin D1)
- POM121C (POM121 transmembrane nucleoporin C)
- POU2F3 (POU class 2 homeobox 3)
- PRRT2 (proline rich transmembrane protein 2)
- PTGS1 (prostaglandin-endoperoxide synthase 1)
- PTPA (protein phosphatase 2 phosphatase activator)
- RAD54L2 (RAD54 like 2)
- RHOA (ras homolog family member A)
- RNF4 (ring finger protein 4)
- SBF1 (SET binding factor 1)
- SERF1A (small EDRK-rich factor 1A)
- SERF1B (small EDRK-rich factor 1B)
- SKI (SKI proto-oncogene)
- SLC12A7 (solute carrier family 12 member 7)
- SLC2A8 (solute carrier family 2 member 8)
- SLC35H1 (solute carrier family 35 member H1)
- SLC39A11 (solute carrier family 39 member 11)
- SLC7A1 (solute carrier family 7 member 1)
- SPTBN2 (spectrin beta, non-erythrocytic 2)
- TAF8 (TATA-box binding protein associated factor 8)
- TESPA1 (thymocyte expressed, positive selection associated 1)
- THRA (thyroid hormone receptor alpha)
- TIAL1 (TIA1 cytotoxic granule associated RNA binding protein like 1)
- TIMM8B (translocase of inner mitochondrial membrane 8 homolog B)
- TMEM91 (transmembrane protein 91)
- TRIM28 (tripartite motif containing 28)
- UBALD2 (UBA like domain containing 2)
- WARS1 (tryptophanyl-tRNA synthetase 1)
- ZBTB39 (zinc finger and BTB domain containing 39)
- ZMIZ2 (zinc finger MIZ-type containing 2)
- ZSCAN25 (zinc finger and SCAN domain containing 25)
